neoplasm of the large intestine
Homo sapiens, Harmonizome dataset HPO Gene-Disease Associations

The presence of a neoplasm of the large intestine. (Human Phenotype Ontology, HP_0100834)

Link: http://compbio.charite.de/hpoweb/showterm?id=HP:0100834
Set type: phenotype
Association: gene-phenotype associations by mapping disease genes to disease phenotypes
Measurement: association by data aggregation

Genes (47):
CEP57, PIK3CA, SDHA, CTNNB1, BUB3, MLH3, DCC, AXIN2, BMPR1A, CHEK2, GREM1, PMS1, MSH6, TP53, SMAD4, BUB1, MSH2, STK11, MUTYH, RPS19, MCC, DNASE1L3, FLCN, COL14A1, RAD54B,
BUB1B, PDGFRL, PDGFRA, AKT1, BAX, TGFBR2, KRAS, SDHB, APC, LRRFIP2, PMS2, EPCAM, NRAS, FGFR3, AAGAB, MLH1, PTPN12, KIT, MDM2, SDHC, EP300, PTPRJ
